PMC3470785-NIHMS377161-supplement-7.pdf-7-KIT KIT
Homo sapiens, Enrichr library Rummagene kinases

Study: PMC3470785
Set type: gene sets mined from supplementary tables of open-access papers
Resource: https://rummagene.com/

Genes (30):
- MRTFA (myocardin related transcription factor A)
- LCP1 (lymphocyte cytosolic protein 1)
- MET (MET proto-oncogene, receptor tyrosine kinase)
- CIITA (class II major histocompatibility complex transactivator)
- KLK1 (kallikrein 1)
- TET1 (tet methylcytosine dioxygenase 1)
- KRAS (KRas proto-oncogene, GTPase)
- AFF3 (ALF transcription elongation factor 3)
- LYL1 (LYL1 basic helix-loop-helix family member)
- LMO2 (LIM domain only 2)
- CRTC1 (CREB regulated transcription coactivator 1)
- MAML2 (mastermind like transcriptional coactivator 2)
- MLF1 (myeloid leukemia factor 1)
- SMAD4 (SMAD family member 4)
- MAFB (MAF bZIP transcription factor B)
- KTN1 (kinectin 1)
- LASP1 (LIM and SH3 protein 1)
- MEN1 (menin 1)
- MALT1 (MALT1 paracaspase)
- MAP2K4 (mitogen-activated protein kinase kinase 4)
- LCK (LCK proto-oncogene, Src family tyrosine kinase)
- MDM2 (MDM2 proto-oncogene)
- LHFPL6 (LHFPL tetraspan subfamily member 6)
- MITF (melanocyte inducing transcription factor)
- LMO1 (LIM domain only 1)
- MDM4 (MDM4 regulator of p53)
- LPP (LIM domain containing preferred translocation partner in lipoma)
- LIFR (LIF receptor subunit alpha)
- MECOM (MDS1 and EVI1 complex locus)
- MAF (MAF bZIP transcription factor)
